Cilengitide
Homo sapiens, DSigDB

Evidence: text mining of abstracts

Genes named with it (2):
- EGFR (epidermal growth factor receptor): PMID 24704537, 23966794, 23060541, 21784756, 24567516, 23827879
- SCARNA5 (small Cajal body-specific RNA 5): PMID 23354807, 23701702, 23701702, 23728220, 24704537, 23827879
